Meiothermus taiwanensis: curated Gene Ontology annotations
Source: UniProt-GOA
Evidence codes: IPI physical interaction

identical protein binding (molecular function, GO:0042802)
- lonA1 (Lon protease): enables, IPI with UniProtKB:A0A059VAZ3 PMID:27041592; enables, IPI with UniProtKB:A0A059VAZ3 PMID:27041593
